Organism: Mus musculus
Source: miEAA, miRTarBase mature

microRNAs (1):
- mmu-miR-124-3p

microRNA set: Arhgef1
